dmd
Homo sapiens, Harmonizome dataset GeneRIF Biological Term Annotations

dystrophin. The dystrophin gene is the largest gene found in nature, measuring 2.4 Mb. The gene was identified through a positional cloning approach, targeted at the isolation of the gene responsible for Duchenne (DMD) and Becker (BMD) Muscular Dystrophies. DMD is a recessive, fatal, X-linked disorder occurring at a frequency of about 1 in 3,500 new-born males. BMD is a milder allelic form. In general, DMD patients carry mutations which cause premature translation termination (nonsense or frame shift mutations), while in BMD patients dystrophin is reduced either in molecular weight (derived from in-frame deletions) or in expression level. The dystrophin gene is highly complex, containing at least eight independent, tissue-specific promoters and two polyA-addition sites. Furthermore, dystrophin RNA is differentially spliced, producing a range of different transcripts, encoding a large set of protein isoforms. Dystrophin (as encoded by the Dp427 transcripts) is a large, rod-like cytoskeletal protein which is found at the inner surface of muscle fibers. Dystrophin is part of the dystrophin-glycoprotein complex (DGC), which bridges the inner cytoskeleton (F-actin) and the extra-cellular matrix. [provided by RefSeq, Jul 2008] (NCBI Entrez Gene Database, 1756)

Set type: biological term
Association: gene-biological term associations from literature-supported statements describing functions of genes
Measurement: association by literature curation

Genes (24):
- ACSL4 (acyl-CoA synthetase long chain family member 4)
- BGN (biglycan)
- CXCL1 (C-X-C motif chemokine ligand 1)
- CXCL11 (C-X-C motif chemokine ligand 11)
- CXCL2 (C-X-C motif chemokine ligand 2)
- CXCL3 (C-X-C motif chemokine ligand 3)
- CXCL8 (C-X-C motif chemokine ligand 8)
- DCN (decorin)
- DMD (dystrophin)
- EDN3 (endothelin 3)
- ESRRA (estrogen related receptor alpha)
- ETS1 (ETS proto-oncogene 1, transcription factor)
- FLNA (filamin A)
- IL1RAPL1 (interleukin 1 receptor accessory protein like 1)
- IRF1 (interferon regulatory factor 1)
- ITGA7 (integrin subunit alpha 7)
- KDR (kinase insert domain receptor)
- LAMA1 (laminin subunit alpha 1)
- LAMB1 (laminin subunit beta 1)
- LAMC1 (laminin subunit gamma 1)
- NF1 (neurofibromin 1)
- PRPH2 (peripherin 2)
- RYR1 (ryanodine receptor 1)
- UTRN (utrophin)
